Organism: Homo sapiens
Source: Harmonizome dataset DISEASES Text-mining Gene-Disease Association Evidence Scores 2025
Set type: disease
Association: gene-disease associations from automated text-mining of biomedical literature
Measurement: association by text-mining

Genes (884):
IL6 CRP TNF IL1B CXCL8 MUC5AC CD4 SERPINA1 IFNG IL5 IL4 ELANE IL13 ALB PDE4A CD8A IL10 ACE2 CFTR MUC5B ACE IL17A IL1A GPT TLR4
TGFB1 MPO IL2 MMP12 CCL2 MMP9 SCGB1A1 INS CSF2 SERPINB10 CCL11 CXCL10 ATP12A TLR2 ATP4A RNASE3 NFKB1 ELN ICAM1 PTGS2 CCL5 IFNA1 CCL3 IFNB1 HMOX1
AKT1 IL33 TMPRSS2 ADRB2 ACTB JUN LTF MYD88 CASP3 GAPDH TSLP PXDN PXDNL SFTPD IL18 NFKBIA TAC1 GPX2 CSF3 CXCL1 BCL2 TLR3 FAM13A CD19 GPX7
GPX5 GPX6 GPX3 GPX8 PIK3CD FURIN STAT3 CCL4 PIK3CG IL9 SLPI TP53 TRPA1 STAT1 ALDH7A1 DNAH5 PIK3CB PIK3CA DNAH11 EGFR FN1 KNG1 PRTN3 SFTPC NFE2L2
MTOR TIMP1 DNAI1 IL5RA F3 NPPB F2 TLR7 TMEM11 PPIG IL22 FCGR3A FCGR3B REN TRPV1 EPHX1 CTSG PPP1CA EPX CASP1 CYP3A4 VCAM1 NLRP3 ITGAM SERPINB1
ERVW-1 GPT2 MAPK3 SCNN1B EGF PTPRC CKB AGT CKMT2 CKM CKMT1B DNAI2 FOXP3 IL7 IRF3 PPARG IL4R PLAT IFIH1 CYP1A1 GSTM1 TLR9 BCHE SFTPB FOXJ1
AMY2A EDN1 ADAM33 SELE CYCS CTRL NOS2 HHIP MGAM IL3 IFNA2 CCDC39 BAX CCDC40 SI CASP9 CD86 STAT6 DPP4 CXCR2 HIF1A ACHE CCL17 LEP NCAM1
CYP1A2 MUC2 CTSS GSR CHRNA3 AGER ERV3-1 ERVFRD-1 AMY2B ITGAX RSPH4A HDAC2 CLCA1 SERPINE2 NQO1 IL15 IREB2 AHR KEAP1 MMP2 PTAFR CXCL9 SH2D3A CD80 IFNA17
SIRT1 MMP1 RNASE2 CCR3 PRF1 AMY1B CTRB1 SH2D3C NR3C1 CTRB2 XDH PIK3C2A CXCL2 IL17F MMP8 IRF7 JAK1 ANXA5 CAMP CDHR3 CD40 DHRS2 GSTP1 A2M MUC1
DNAAF3 FOS MAPK8 CYP2C9 CYP2D6 IGF1 CD40LG JAK2 TJP1 GNLY CD68 PLG CCL26 HP IL1R1 SRC SERPINE1 RSPH9 FGF7 CASP8 CDH1 TNFRSF1A CHRNA5 IFNA4 CD27
CPN1 BTK SERPINA3 IFNA5 POMC IKBKB IFNA13 DNAAF2 IFNA8 TLR1 CTNNB1 KLK15 LOX PTGS1 MYOM2 TACR1 CYBB TRPM8 C3 HMGB1 IFNA21 IFNA7 IFNA16 AQP5 IFNA10
FASLG PDE5A NOS3 IFNA14 IFNA6 DNAH9 SMAD3 MUC7 OCLN HMGCR CYP2C19 ITGB2 SOD3 SELL POSTN TXN CCNO CCL20 IL33R PIK3C3 CTSL ALK P2RX3 PNMA3 ALOX5
PRKACG PRKACA PRKACB TNFSF13B TLR5 RELA ADAM17 CCR5 CALM3 CXCL5 GATA3 TYK2 FGF10 CD69 ORMDL3 APOE CYP2A6 CCL24 ADIPOQ CYP2E1 MBL2 CHUK IRAK1 IL17RA TRAF6
ALOX15 CD34 CMA1 CTSB CD28 RSPH1 DNAH8 CLDN1 LTA CXCR3 SELP MAPK14 DNAAF5 DNAAF1 VIP MUC4 NOD2 DRC2 ANPEP MYH14 CTLA4 VWF HSPA4 HYDIN IFNAR1
PI3 CCND1 CLEC7A GZMB TNFRSF13B CREB1 AVP DUOX1 CALML5 BPIFB1 PECAM1 CALML4 CALML6 BCL2L1 MB ANK1 CALML3 MAVS LY96 MX1 HSP90AA1 NME8 LCN2 NOX4 CCL22
BPIFA1 PIGR MMP3 TLR6 CEACAM5 IFNL1 HRH1 AHRR TRPV4 FGF2 SPDEF NGF DNAH1 MYC TBX21 CCR7 PDE4D DEFB4A CXCR1 PNLIP IL6R CD38 ASZ1 IL1RN ESR1
PDE4B SMAD2 HPGDS APP CXCR4 CD44 AREG MME DNALI1 REL TBL1X CCL7 HDAC9 CST3 BECN1 NKX2-1 AP2A2 BDNF MAOB SYK KDR PTGDR2 HSPD1 SOCS3 CLDN7
IL7R EPO CAV1 CYP1B1 SPEF2 EIF2AK2 CXCL11 SFTPA2 TTR CD209 B2M GCG CD274 PDE4C ORM1 GSK3B SAA1 ORM2 STAT2 FGF20 FGF22 FGF16 FGF9 FGF6 SLCO6A1
FGF4 FGF5 MAOA RALGAPA1 CCK HSP90AB1 FGF17 GRP MAF FGF18 FGF3 S100A9 EIF2AK3 TNNI3 TLR8 TGFA SAA2 CP CD36 FGF8 SFTPA1 LRBA GSTCD KRAS PTGER4
NFE2 CCR2 DRC1 IL2RA BSG CYP2B6 S100A8 IFITM3 KIT NKRF JAK3 GCLC CCN2 IL11 KRT5 PARP1 PPARA CR2 TYR MT1E IRF1 SCARB1 CXCL12 FCGR1A G6PD
PTEN ABCA3 CCL13 DOCK8 RHOA MUC19 MUC6 MMP7 PTGER3 DNASE1 AGTR2 H6PD SOCS1 FAS PTH CCL18 IFNL2 ITIH4 RAG1 LTC4S CLPP THSD4 ARG1 DNTT TBK1
SLC26A9 ISG15 GC SPP1 FLG SCARB2 IKBKG MRC1 LAG3 NELFCD PRSS57 CXCL13 LGALS3 ERBB2 ICAM3 RETNLB PCNA PLCG2 PDE7A DUSP1 TNFRSF13C IRF9 DNAAF4 OFD1 ITGAL
MAP1LC3B FUT2 CYSLTR1 RELB HLA-DRB1 HSPA5 DRC4 MCIDAS CLCA4 CLCA2 RSPH3 MAPK1 ITGAE CD83 FOXO3 CTSC ICOS ADA CFAP43 TNFSF11 RAPGEF3 DUOX2 FLG2 FOXA2 PPARGC1A
CCRL2 NCF1 TGFB2 TIRAP APOB IRAK4 CCR6 OAS1 MARCKS SCGB3A2 GSDMB MAPK13 FCGR2A GHRL CDIPT CLEC4M TFRC IL25 OR13H1 THBD ENO2 RIPK1 AIM2 CX3CL1 MUC20
EPRS1 APAF1 CHI3L1 CLC HLA-B SLC2A4 RETN GPKOW HPRT1 CCDC38 FCGR2B CD52 RSAD2 APOA1 CGAS CDKN2A HGF TREM1 TIMP2 AGTR1 MAPK11 CFAP44 DHX58 PLA2G2A NOD1
IFNAR2 MAP2K1 CSF1 IL16 NFKB2 DEFB4B S100A12 MLKL CHIT1 CD46 GUSB CDKN1A CDK2 LAMP1 CCL8 TMPRSS11D IRF4 AZU1 GLB1 MAP3K5 HLA-A GCLM CWC15 EGR1 ERN1
ENG TNFSF4 IFNGR1 MAPK12 LRRC56 C4A PFAS TRPV3 SOD2 CCR1 CD163 IL2RG SST PINK1 NOS1 ATM CEACAM1 ENDOU TRAF3 TLR10 MCL1 LTA4H ANXA1 HAMP TYRP1
NOX1 LOC102723407 KLK3 NPPA ATG5 IDO1 LBP CX3CR1 TERT NLRC4 SDC1 TNFSF10 SPAG1 CHIA H3-3B RAPGEF4 EPCAM PLAU H3-5 CRACR2B H3C12 CCL19 ESR2 GNPTAB CRYZ
ATF6 KLRB1 CD1C PTPN1 SERPINA6 H3-4 CYP51A1 RPS6KB1 PPP1CB CD5 NR1I2 CHRNB4 H3C13 ABCG2 FLT1 G6PC3 CD276 CD81 CDK4 HSPB3 INTS12 STAT4 BDKRB1 BICD1 SLC35A2
CD2 DDX1 PF4 XIAP TGM2 CFLAR TTC29 KITLG OGA PPP1R3A ATP7A UGT1A6 TNFRSF1B DDIT3 CKAP2 GP2 CBS TENT4A BIRC5 ATG7 CHRNA1 IL17RC C5AR1 RIPK3 SMPD1
PCSK5 ANO1 LALBA SOX3 EDNRA CD79B PRKG1 SOD1 PDGFRA PRL FPR2 ARG2 DEFB1 DNM1L PLP2 VTN TNFRSF10A DHFR PDZD4 HTR1A IDS PIM1 NOTCH1 TMEM37 CD248
PRKCA CALR TXNRD1 BMPR2 MMP13 PYCARD CDH17 UGT1A4 RAG2 KRT7 LTB4R CCL27 LYN GLRX CD63 PDPN SERPINA4 MAPT LPO PPBP NRP1 IFIT1 IL12RB1 SERPINC1 SNCA
BDKRB2 UGT1A10 ULK1 LPL IL13RA1 UGT1A1 STIM1 VIPR2 GAN PPIA FCER2 BCR CFAP53 C1S IL17C OXT ARRB1 HSPB1 SNAI1 HLA-DQA1 NTRK1 SCNN1G IL10RB NLRP1 CCNB1
CYBA IKBKE NT5E KCNRG FOXO1 PREP TCHP GP6 AFP EP300 RNASEL CADM1 CHID1 SMAD7 LDLR DHFR2 SERPINF2 TACR2 KRT18 CCNL2 NISCH XPO1 IFIT2 ADORA2A UGT1A7
TRIM21 LMNB1 RPGR HSPG2 KCNH2 FCER1A CREM MUC13 F11R STAT5B CXCR5 AIRE IFT88 TAC3 IL17B ADM PRG2 CYP2F1 TMBIM4 VIPR1 KLK11 PCSK9 H2BC21 BPI IL37
OAS3 IDO2 F7 CD1D INSR TAPBP PTGER1 ETFA PTX3

Gene set: Bronchitis
A bronchial disease that is an inflammation of the bronchial tubes. It is caused by bacteria and viruses. The disease has_symptom cough with mucus, has_symptom shortness of breath, has_symptom low fever and has_symptom chest tightness. (Human Disease Ontology, DOID_6132)
